GO term: 1-alkylglycerophosphocholine O-acyltransferase activity
Species: Danio rerio
Database: Gene Ontology annotations
Description: Catalysis of the reaction: 1-alkyl-sn-glycero-3-phosphocholine + acyl-CoA = 1-alkyl-2-acyl-sn-glycero-3-phosphocholine + CoA.
Identifier: GO:0047191
Parent terms: is a acyltransferase activity, transferring groups other than amino-acyl groups
Aspect: molecular function
Evidence codes: IEA electronic annotation

Genes annotated directly (2):
- lpcat2 (lysophosphatidylcholine acyltransferase 2): enables, IEA
- lpcat1 (lysophosphatidylcholine acyltransferase 1): enables, IEA
